Relations of Homo sapiens LARP7 in curated interaction databases, through Pathway Commons (part 1 of 2)

LARP7 interacts with ABT1 (BioGRID) [PMID 33961781]; ACACA (BioGRID) [PMID 26725010]; ACE2 (BioGRID) [PMID 36057605]; ACLY (BioGRID) [PMID 29845934]; ACTA1 (BioGRID) [PMID 29845934]; ACTA2 (BioGRID) [PMID 29845934]; ACTB (BioGRID) [PMID 29845934]; ACTBL2 (BioGRID) [PMID 29845934]; ACTC1 (BioGRID) [PMID 29845934, 30890647]; ACTG1 (BioGRID) [PMID 29845934]; ACTG2 (BioGRID) [PMID 29845934]; ACTR1A (BioGRID) [PMID 26725010, 29845934]; ACTR1B (BioGRID) [PMID 29845934]; AFF1 (BioGRID) [PMID 24367103]; AGL (BioGRID) [PMID 29845934]; AIFM1 (BioGRID) [PMID 26725010]; AIMP2 (BioGRID) [PMID 26725010]; AK7 (BioGRID) [PMID 29845934]; AKAP7 (BioGRID) [PMID 29845934]; ALYREF (BioGRID) [PMID 29845934]; AMOT (BioGRID) [PMID 29845934]; AP3B1 (BioGRID) [PMID 29845934]; AP3M1 (BioGRID) [PMID 29845934]; APP (BioGRID) [PMID 21832049]; ARG1 (BioGRID) [PMID 26725010].
LARP7 interacts with ATF1 (BioGRID) [PMID 29845934, 29884807]; ATG7 (BioGRID) [PMID 35831314]; ATP2A2 (BioGRID) [PMID 26725010]; ATP5F1A (BioGRID) [PMID 29845934]; ATP5F1B (BioGRID) [PMID 29845934]; ATP5F1C (BioGRID) [PMID 26725010, 29845934]; ATP5F1D (BioGRID) [PMID 26725010, 29845934]; ATP5MF (BioGRID) [PMID 29845934]; ATP5MG (BioGRID) [PMID 29845934]; ATP5MK (BioGRID) [PMID 26725010]; ATP5PD (BioGRID) [PMID 29845934]; ATP5PO (BioGRID) [PMID 29845934]; ATXN2L (BioGRID) [PMID 26725010]; AURKA (IntAct/BioGRID) [PMID 26496610]; BAG2 (BioGRID) [PMID 26725010]; BARD1 (BioGRID) [PMID 22990118, 32726637]; BAZ2A (BioGRID) [PMID 33961781]; BCAS2 (BioGRID) [PMID 29845934]; BLK (BioGRID) [PMID 29845934]; BMS1 (BioGRID) [PMID 33961781]; BOLA2 (BioGRID) [PMID 29845934]; BOLA2B (BioGRID) [PMID 29845934]; BRCA1 (BioGRID) [PMID 32726637]; BRCC3 (BioGRID) [PMID 22863883]; BRD2 (BioGRID) [PMID 31753913].
LARP7 interacts with BRD3 (BioGRID) [PMID 31753913]; BRD4 (IntAct/DIP/BioGRID) [PMID 26659056, 32416067]; BRIX1 (BioGRID) [PMID 26725010]; BUD13 (BioGRID) [PMID 29845934]; BYSL (BioGRID) [PMID 26725010, 29845934]; C1QBP (BioGRID) [PMID 29845934]; C7orf50 (BioGRID) [PMID 29845934]; C8orf33 (BioGRID) [PMID 29845934]; CAD (BioGRID) [PMID 29845934]; CAND1 (IntAct/BioGRID) [PMID 21145461]; CANX (BioGRID) [PMID 29845934]; CAPRIN1 (BioGRID) [PMID 29845934]; CAPZA1 (BioGRID) [PMID 29845934]; CAPZB (BioGRID) [PMID 29845934]; CBX5 (BioGRID) [PMID 29845934]; CBX6 (BioGRID) [PMID 33961781]; CCAR2 (BioGRID) [PMID 26725010, 29845934]; CCDC140 (BioGRID) [PMID 33961781]; CCDC86 (BioGRID) [PMID 33961781]; CCNT1 (IntAct/DIP/BioGRID) [PMID 18281698, 18483487, 20562857, 24367103, 26725010, 27684187 and 4 more]; CCNT2 (BioGRID) [PMID 33961781, 35271311]; CCT2 (BioGRID) [PMID 29845934]; CCT3 (BioGRID) [PMID 29845934]; CCT4 (BioGRID) [PMID 26725010, 29845934]; CCT5 (BioGRID) [PMID 29845934].
LARP7 interacts with CCT6A (BioGRID) [PMID 29845934]; CCT6B (BioGRID) [PMID 29845934]; CCT7 (BioGRID) [PMID 29845934]; CCT8 (BioGRID) [PMID 29845934]; CD2AP (BioGRID) [PMID 22863883]; CDC5L (BioGRID) [PMID 29845934, 33961781]; CDC73 (BioGRID) [PMID 29845934]; CDK1 (BioGRID) [PMID 29845934]; CDK11A (BioGRID) [PMID 29845934]; CDK11B (BioGRID) [PMID 29845934]; CDK12 (BioGRID) [PMID 29845934]; CDK13 (BioGRID) [PMID 29845934, 33961781]; CDK14 (BioGRID) [PMID 29845934]; CDK15 (BioGRID) [PMID 29845934]; CDK16 (BioGRID) [PMID 29845934]; CDK17 (BioGRID) [PMID 29845934]; CDK18 (BioGRID) [PMID 29845934]; CDK2 (BioGRID) [PMID 29845934]; CDK20 (BioGRID) [PMID 29845934]; CDK3 (BioGRID) [PMID 29845934]; CDK4 (BioGRID) [PMID 29845934]; CDK5 (BioGRID) [PMID 29845934]; CDK6 (BioGRID) [PMID 29845934]; CDK8 (IntAct) [PMID 29568061]; CDK9 (IntAct/DIP/BioGRID) [PMID 17643375, 18281698, 18483487, 20562857, 23455922, 23602568 and 12 more].
LARP7 interacts with CEBPZ (BioGRID) [PMID 26725010]; CENPV (BioGRID) [PMID 26725010]; CEP192 (BioGRID) [PMID 29845934]; CEP63 (IntAct) [PMID 35709258]; CFL1 (BioGRID) [PMID 29845934]; CFL2 (BioGRID) [PMID 29845934]; CGAS (BioGRID) [PMID 30471916]; CHCHD1 (BioGRID) [PMID 29845934]; CHCHD2 (BioGRID) [PMID 29845934]; CHD1 (BioGRID) [PMID 29845934]; CHD2 (BioGRID) [PMID 29845934]; CHD4 (BioGRID) [PMID 28977666]; CHD6 (BioGRID) [PMID 29845934]; CHD7 (BioGRID) [PMID 29845934]; CHD8 (BioGRID) [PMID 29845934]; CHD9 (BioGRID) [PMID 29845934]; CHERP (BioGRID) [PMID 33961781]; CHTOP (BioGRID) [PMID 29845934]; CILK1 (BioGRID) [PMID 29845934]; CIRBP (BioGRID) [PMID 29845934]; CKAP4 (BioGRID) [PMID 29845934]; CKB (BioGRID) [PMID 29845934]; CLCN3 (BioGRID) [PMID 29845934]; CLK2 (IntAct/BioGRID) [PMID 32707033]; CLK3 (IntAct/BioGRID) [PMID 32707033].
LARP7 interacts with CLNS1A (BioGRID) [PMID 29845934]; CLTB (BioGRID) [PMID 26725010]; CLTC (BioGRID) [PMID 26725010, 29845934]; CLTCL1 (BioGRID) [PMID 29845934]; CMBL (BioGRID) [PMID 29845934]; CMSS1 (BioGRID) [PMID 33961781]; CNBP (BioGRID) [PMID 29845934]; COIL (BioGRID) [PMID 26725010, 29845934]; COPA (BioGRID) [PMID 29845934]; COPB1 (BioGRID) [PMID 29845934]; COPB2 (BioGRID) [PMID 29845934]; CPSF6 (BioGRID) [PMID 35271311]; CSNK2A1 (IntAct/BioGRID) [PMID 22113938, 29845934]; CSNK2A2 (BioGRID) [PMID 26725010, 29845934]; CSNK2B (BioGRID) [PMID 26725010, 29845934]; CSTA (BioGRID) [PMID 26725010]; CSTB (BioGRID) [PMID 29845934]; CTCF (BioGRID) [PMID 29845934, 33961781]; CTR9 (BioGRID) [PMID 29845934]; CWC27 (BioGRID) [PMID 29845934]; CYFIP1 (BioGRID) [PMID 26725010]; CYFIP2 (BioGRID) [PMID 35831314]; CYTIP (BioGRID) [PMID 29845934]; DAP3 (BioGRID) [PMID 26725010, 29845934]; DARS1 (BioGRID) [PMID 29845934].
LARP7 interacts with DAXX (BioGRID) [PMID 33961781]; DCBLD2 (BioGRID) [PMID 29845934]; DCD (BioGRID) [PMID 26725010, 29845934]; DCTN1 (BioGRID) [PMID 29845934]; DCTN2 (BioGRID) [PMID 29845934]; DDB1 (BioGRID) [PMID 29845934]; DDOST (BioGRID) [PMID 35271311]; DDX17 (BioGRID) [PMID 29845934]; DDX18 (BioGRID) [PMID 26725010, 29845934]; DDX21 (IntAct/DIP/BioGRID) [PMID 25470060, 26725010, 29845934, 33961781, 35271311]; DDX23 (BioGRID) [PMID 26725010]; DDX24 (BioGRID) [PMID 33961781]; DDX3X (BioGRID) [PMID 29845934]; DDX3Y (BioGRID) [PMID 29845934]; DDX41 (BioGRID) [PMID 29845934]; DDX46 (BioGRID) [PMID 29845934]; DDX5 (BioGRID) [PMID 26725010, 29845934]; DDX50 (BioGRID) [PMID 29845934]; DDX54 (BioGRID) [PMID 26725010, 33961781]; DDX6 (BioGRID) [PMID 26725010, 29845934]; DHX15 (BioGRID) [PMID 26725010, 29845934]; DHX29 (BioGRID) [PMID 29845934]; DHX30 (BioGRID) [PMID 26725010, 29845934]; DHX36 (BioGRID) [PMID 29845934]; DHX37 (BioGRID) [PMID 33961781].
LARP7 interacts with DHX38 (BioGRID) [PMID 35831314]; DHX57 (BioGRID) [PMID 26725010, 29845934, 33961781]; DHX9 (BioGRID) [PMID 26725010, 29845934, 35271311]; DIABLO (BioGRID) [PMID 35831314]; DICER1 (IntAct) [PMID 21858095]; DIMT1 (BioGRID) [PMID 29845934]; DISC1 (BioGRID) [PMID 29845934]; DKC1 (BioGRID) [PMID 26725010]; DLD (BioGRID) [PMID 26725010]; DNAJA1 (BioGRID) [PMID 33957083]; DNAJC22 (BioGRID) [PMID 33957083]; DNAJC9 (BioGRID) [PMID 26725010, 29845934]; DOT1L (BioGRID) [PMID 35850772]; DPF3 (BioGRID) [PMID 29845934]; DRG1 (IntAct/BioGRID) [PMID 18281698, 29845934, 35271311]; DSG1 (BioGRID) [PMID 26725010, 29845934]; DSP (BioGRID) [PMID 26725010, 29845934]; DUS3L (BioGRID) [PMID 29845934]; DYNC1H1 (BioGRID) [PMID 26725010, 29845934]; DYNC1I2 (BioGRID) [PMID 26725010, 29845934]; DYNLL1 (BioGRID) [PMID 29845934]; DYNLRB1 (BioGRID) [PMID 29845934]; DYRK2 (IntAct/BioGRID) [PMID 32707033]; E4F1 (IntAct/BioGRID) [PMID 28514442, 33961781]; EBNA1BP2 (BioGRID) [PMID 26725010].
LARP7 interacts with EEF1A1 (BioGRID) [PMID 26725010, 29845934]; EEF1A2 (BioGRID) [PMID 29845934]; EEF1B2 (BioGRID) [PMID 29845934]; EEF1D (BioGRID) [PMID 29845934]; EEF1E1 (BioGRID) [PMID 29845934]; EEF1G (BioGRID) [PMID 29845934]; EEF2 (BioGRID) [PMID 29845934]; EFTUD2 (BioGRID) [PMID 26725010, 29845934]; EIF1 (BioGRID) [PMID 29845934]; EIF1AX (BioGRID) [PMID 29845934]; EIF1AY (BioGRID) [PMID 29845934]; EIF1B (BioGRID) [PMID 29845934]; EIF2AK2 (BioGRID) [PMID 29845934]; EIF3A (BioGRID) [PMID 29845934]; EIF3B (BioGRID) [PMID 29845934]; EIF3C (BioGRID) [PMID 29845934]; EIF3D (BioGRID) [PMID 29845934]; EIF3F (BioGRID) [PMID 29845934]; EIF3G (BioGRID) [PMID 29845934]; EIF3H (BioGRID) [PMID 29845934]; EIF3L (BioGRID) [PMID 29845934]; EIF3M (BioGRID) [PMID 29845934]; EIF4A3 (IntAct/BioGRID) [PMID 18281698, 26725010]; ELAVL1 (BioGRID) [PMID 29845934]; EMD (BioGRID) [PMID 26725010].
LARP7 interacts with ENO1 (BioGRID) [PMID 26725010, 29845934]; ENO2 (BioGRID) [PMID 29845934]; ENO3 (BioGRID) [PMID 29845934]; EP300 (BioGRID) [PMID 33742100]; EPB42 (BioGRID) [PMID 29845934]; EPRS1 (BioGRID) [PMID 26725010, 29845934]; ERH (BioGRID) [PMID 29845934]; ESR1 (IntAct/BioGRID) [PMID 31527615]; ESR2 (BioGRID) [PMID 29509190]; EWSR1 (BioGRID) [PMID 29845934]; EXOSC6 (BioGRID) [PMID 29845934]; FAM120A (BioGRID) [PMID 29845934]; FAU (BioGRID) [PMID 29845934]; FBL (IntAct/BioGRID) [PMID 18281698, 26186194, 29845934, 33961781, 34079125]; FCGRT (BioGRID) [PMID 33961781]; FGFBP1 (BioGRID) [PMID 33961781]; FGFR1 (BioGRID) [PMID 29845934]; FGFR2 (BioGRID) [PMID 29845934]; FGFR3 (BioGRID) [PMID 29845934]; FGFR4 (BioGRID) [PMID 29845934]; FGR (BioGRID) [PMID 29845934]; FKBP5 (BioGRID) [PMID 29845934]; FLG (BioGRID) [PMID 26725010]; FLG2 (BioGRID) [PMID 26725010]; FLNA (BioGRID) [PMID 29845934].
LARP7 interacts with FOXL2 (IntAct/BioGRID) [PMID 25609649]; FRG1 (BioGRID) [PMID 29845934]; FTSJ3 (BioGRID) [PMID 26725010, 29845934]; FUS (BioGRID) [PMID 29845934, 29884807]; FYN (BioGRID) [PMID 29845934]; FZR1 (BioGRID) [PMID 33306668]; G3BP1 (BioGRID) [PMID 29845934]; GADD45GIP1 (BioGRID) [PMID 29845934]; GAR1 (BioGRID) [PMID 26725010, 29845934]; GART (BioGRID) [PMID 26725010]; GATAD2B (BioGRID) [PMID 29845934]; GEMIN5 (BioGRID) [PMID 29845934]; GET4 (BioGRID) [PMID 29845934]; GLDC (BioGRID) [PMID 34244482]; GNL3 (BioGRID) [PMID 26725010, 29845934]; GNL3L (BioGRID) [PMID 29845934]; GPC4 (BioGRID) [PMID 29845934]; GPC6 (BioGRID) [PMID 29845934]; GRN (BioGRID) [PMID 29845934]; GRPEL1 (BioGRID) [PMID 26725010]; GRSF1 (BioGRID) [PMID 29845934]; GRWD1 (BioGRID) [PMID 29845934]; GSTP1 (BioGRID) [PMID 29845934]; GTF2I (BioGRID) [PMID 29845934]; GTPBP4 (BioGRID) [PMID 29845934].
LARP7 interacts with H1-1 (IntAct/BioGRID) [PMID 26186194, 28514442, 29845934, 33961781]; H1-10 (BioGRID) [PMID 26725010, 29845934]; H1-2 (BioGRID) [PMID 26725010, 29845934, 33961781]; H1-3 (BioGRID) [PMID 29845934, 33961781]; H1-4 (BioGRID) [PMID 26725010, 29845934, 33961781]; H1-5 (IntAct/BioGRID) [PMID 30021884]; H1-6 (BioGRID) [PMID 29845934, 33961781]; H1-7 (BioGRID) [PMID 33961781]; H2AB2 (BioGRID) [PMID 33961781]; H2AB3 (BioGRID) [PMID 33961781]; H2AC1 (BioGRID) [PMID 29845934]; H2AC11 (BioGRID) [PMID 29845934, 33961781]; H2AC12 (BioGRID) [PMID 29845934]; H2AC13 (BioGRID) [PMID 29845934, 33961781]; H2AC14 (BioGRID) [PMID 29845934]; H2AC15 (BioGRID) [PMID 29845934, 33961781]; H2AC16 (BioGRID) [PMID 29845934, 33961781]; H2AC17 (BioGRID) [PMID 29845934, 33961781]; H2AC18 (BioGRID) [PMID 29845934]; H2AC19 (BioGRID) [PMID 29845934]; H2AC20 (BioGRID) [PMID 29845934]; H2AC21 (BioGRID) [PMID 26725010, 29845934]; H2AC25 (BioGRID) [PMID 29845934]; H2AC4 (BioGRID) [PMID 26725010, 29845934, 33961781]; H2AC6 (BioGRID) [PMID 29845934].
LARP7 interacts with H2AC7 (BioGRID) [PMID 26725010, 29845934]; H2AC8 (BioGRID) [PMID 26725010, 29845934, 33961781]; H2AJ (BioGRID) [PMID 29845934]; H2AX (BioGRID) [PMID 29845934, 33961781]; H2AZ1 (BioGRID) [PMID 29845934]; H2AZ2 (BioGRID) [PMID 29845934]; H2BC1 (BioGRID) [PMID 29845934]; H2BC10 (BioGRID) [PMID 29845934]; H2BC11 (BioGRID) [PMID 29845934]; H2BC12 (BioGRID) [PMID 29845934]; H2BC12L (BioGRID) [PMID 29845934]; H2BC13 (BioGRID) [PMID 26725010, 29845934]; H2BC14 (BioGRID) [PMID 29845934]; H2BC15 (BioGRID) [PMID 29845934]; H2BC17 (BioGRID) [PMID 29845934]; H2BC18 (BioGRID) [PMID 29845934]; H2BC21 (BioGRID) [PMID 29845934]; H2BC26 (BioGRID) [PMID 26725010, 29845934]; H2BC3 (BioGRID) [PMID 29845934]; H2BC4 (BioGRID) [PMID 29845934]; H2BC5 (BioGRID) [PMID 29845934]; H2BC6 (BioGRID) [PMID 29845934]; H2BC7 (BioGRID) [PMID 29845934]; H2BC8 (BioGRID) [PMID 29845934]; H2BC9 (BioGRID) [PMID 29845934].
LARP7 interacts with H3C1 (IntAct/BioGRID) [PMID 29568061]; H3C10 (IntAct/BioGRID) [PMID 29568061]; H3C11 (IntAct/BioGRID) [PMID 29568061]; H3C12 (IntAct/BioGRID) [PMID 29568061]; H3C2 (IntAct/BioGRID) [PMID 29568061]; H3C3 (IntAct/BioGRID) [PMID 29568061]; H3C4 (IntAct/BioGRID) [PMID 29568061]; H3C6 (IntAct/BioGRID) [PMID 29568061]; H3C7 (IntAct/BioGRID) [PMID 29568061]; H3C8 (IntAct/BioGRID) [PMID 29568061]; H4C1 (BioGRID) [PMID 26725010, 29845934]; H4C11 (BioGRID) [PMID 26725010, 29845934]; H4C12 (BioGRID) [PMID 26725010, 29845934]; H4C13 (BioGRID) [PMID 26725010, 29845934]; H4C14 (BioGRID) [PMID 26725010, 29845934]; H4C15 (BioGRID) [PMID 26725010, 29845934]; H4C16 (BioGRID) [PMID 26725010, 29845934]; H4C2 (BioGRID) [PMID 26725010, 29845934]; H4C3 (BioGRID) [PMID 26725010, 29845934]; H4C4 (BioGRID) [PMID 26725010, 29845934]; H4C5 (BioGRID) [PMID 26725010, 29845934]; H4C6 (BioGRID) [PMID 26725010, 29845934]; H4C8 (BioGRID) [PMID 26725010, 29845934]; H4C9 (BioGRID) [PMID 26725010, 29845934]; HABP4 (BioGRID) [PMID 28695742].
LARP7 interacts with HACD3 (BioGRID) [PMID 26725010]; HADHA (BioGRID) [PMID 29845934]; HADHB (BioGRID) [PMID 29845934]; HAT1 (BioGRID) [PMID 35831314]; HCK (BioGRID) [PMID 29845934]; HDAC1 (BioGRID) [PMID 22863883]; HDAC2 (BioGRID) [PMID 29845934]; HDLBP (BioGRID) [PMID 36244648]; HEATR3 (BioGRID) [PMID 29845934]; HEATR5B (BioGRID) [PMID 29845934]; HEXIM1 (IntAct/DIP/BioGRID) [PMID 18281698, 18483487, 20562857, 24367103, 25470060, 26186194 and 6 more]; HEXIM2 (IntAct/BioGRID) [PMID 18281698, 28514442, 33961781]; HMGB1 (BioGRID) [PMID 29845934]; HMGB2 (BioGRID) [PMID 29845934]; HMGB3 (BioGRID) [PMID 29845934]; HNRNPA0 (BioGRID) [PMID 29845934]; HNRNPA1 (BioGRID) [PMID 17643375, 18483487, 25324306, 29845934, 34079125]; HNRNPA1L2 (BioGRID) [PMID 29845934]; HNRNPA2B1 (BioGRID) [PMID 29845934, 35271311]; HNRNPA3 (BioGRID) [PMID 29845934]; HNRNPAB (BioGRID) [PMID 29845934]; HNRNPC (BioGRID) [PMID 29845934]; HNRNPCL1 (BioGRID) [PMID 29845934]; HNRNPD (BioGRID) [PMID 29845934]; HNRNPDL (BioGRID) [PMID 29845934].
LARP7 interacts with HNRNPF (BioGRID) [PMID 26725010, 29845934]; HNRNPH1 (BioGRID) [PMID 29845934]; HNRNPH2 (BioGRID) [PMID 29845934]; HNRNPK (BioGRID) [PMID 29845934]; HNRNPL (BioGRID) [PMID 29845934]; HNRNPM (BioGRID) [PMID 29845934]; HNRNPR (IntAct/BioGRID) [PMID 18281698, 22863883, 26725010, 29845934]; HNRNPU (BioGRID) [PMID 26725010, 29845934]; HNRNPUL1 (BioGRID) [PMID 29845934]; HNRNPUL2 (BioGRID) [PMID 29845934, 33961781]; HOXA3 (BioGRID) [PMID 29845934]; HP1BP3 (BioGRID) [PMID 26725010, 29845934, 33961781]; HRNR (BioGRID) [PMID 26725010]; HSD17B10 (BioGRID) [PMID 29845934]; HSP90AA1 (BioGRID) [PMID 29845934]; HSP90AA5P (BioGRID) [PMID 29845934]; HSP90AB1 (BioGRID) [PMID 26725010, 29845934]; HSP90AB2P (BioGRID) [PMID 29845934]; HSP90AB3P (BioGRID) [PMID 29845934]; HSP90B1 (BioGRID) [PMID 29845934]; HSPA1A (BioGRID) [PMID 26725010]; HSPA1B (BioGRID) [PMID 26725010]; HSPA1L (BioGRID) [PMID 29845934]; HSPA2 (BioGRID) [PMID 29845934]; HSPA4 (BioGRID) [PMID 29845934].
LARP7 interacts with HSPA4L (BioGRID) [PMID 29845934]; HSPA5 (BioGRID) [PMID 29845934]; HSPA6 (BioGRID) [PMID 29845934]; HSPA7 (BioGRID) [PMID 26725010, 29845934]; HSPA8 (BioGRID) [PMID 26725010, 29845934]; HSPA9 (BioGRID) [PMID 29845934]; HSPD1 (BioGRID) [PMID 29845934]; HSPE1 (BioGRID) [PMID 26725010]; HSPH1 (BioGRID) [PMID 29845934, 35831314]; HTATSF1 (BioGRID) [PMID 29845934]; HUWE1 (BioGRID) [PMID 22863883]; IARS1 (BioGRID) [PMID 29845934]; ICE2 (BioGRID) [PMID 33961781]; IFI16 (BioGRID) [PMID 25693804]; IFIT5 (BioGRID) [PMID 29845934]; IGF2BP1 (BioGRID) [PMID 26725010, 29845934]; IGF2BP2 (BioGRID) [PMID 26725010, 29845934]; IGF2BP3 (BioGRID) [PMID 26725010, 29845934]; IGKV2-30 (BioGRID) [PMID 29845934]; IGKV2D-40 (BioGRID) [PMID 29845934]; ILF2 (BioGRID) [PMID 29845934]; ILF3 (BioGRID) [PMID 29845934, 35271311]; INF2 (BioGRID) [PMID 26725010]; IRS4 (BioGRID) [PMID 26725010]; JMJD6 (IntAct/BioGRID) [PMID 23455924].
LARP7 interacts with JUN (IntAct) [PMID 25609649]; KDF1 (BioGRID) [PMID 32239614]; KDM5A (BioGRID) [PMID 29845934]; KHDRBS1 (BioGRID) [PMID 26725010]; KIF14 (BioGRID) [PMID 31586073]; KLHDC4 (BioGRID) [PMID 35831314]; KPNA1 (BioGRID) [PMID 26725010, 29845934]; KPNA2 (IntAct/BioGRID) [PMID 18281698, 26725010, 29845934]; KPNA3 (IntAct/BioGRID) [PMID 18281698, 26725010, 29845934]; KPNA4 (BioGRID) [PMID 26725010, 29845934]; KPNA5 (IntAct/BioGRID) [PMID 18281698, 29845934]; KPNA6 (IntAct/BioGRID) [PMID 18281698, 29845934]; KPNA7 (BioGRID) [PMID 29845934]; KPNB1 (BioGRID) [PMID 26725010, 29845934, 35271311]; KRI1 (BioGRID) [PMID 29845934, 33961781]; KRR1 (BioGRID) [PMID 26725010, 29845934, 33961781]; KRT1 (BioGRID) [PMID 26725010, 29845934]; KRT10 (BioGRID) [PMID 29845934]; KRT14 (BioGRID) [PMID 29845934]; KRT15 (BioGRID) [PMID 29845934]; KRT16 (BioGRID) [PMID 29845934]; KRT17 (BioGRID) [PMID 29845934]; KRT19 (BioGRID) [PMID 29845934]; KRT2 (BioGRID) [PMID 26725010, 29845934]; KRT25 (BioGRID) [PMID 29845934].
LARP7 interacts with KRT26 (BioGRID) [PMID 29845934]; KRT27 (BioGRID) [PMID 29845934]; KRT28 (BioGRID) [PMID 29845934]; KRT3 (BioGRID) [PMID 29845934]; KRT4 (BioGRID) [PMID 29845934]; KRT5 (BioGRID) [PMID 26725010, 29845934]; KRT6A (BioGRID) [PMID 29845934]; KRT6B (BioGRID) [PMID 29845934]; KRT6C (BioGRID) [PMID 26725010, 29845934]; KRT73 (BioGRID) [PMID 29845934]; KRT75 (BioGRID) [PMID 29845934]; KRT76 (BioGRID) [PMID 29845934]; KRT77 (BioGRID) [PMID 29845934]; KRT79 (BioGRID) [PMID 29845934]; KRT9 (BioGRID) [PMID 29845934]; LARP1 (BioGRID) [PMID 29845934]; LARP1B (BioGRID) [PMID 29845934, 33961781]; LARP4B (BioGRID) [PMID 33961781]; LARS1 (BioGRID) [PMID 26725010]; LBR (BioGRID) [PMID 26725010]; LCK (BioGRID) [PMID 29845934]; LEO1 (BioGRID) [PMID 29845934]; LGALS3BP (BioGRID) [PMID 26725010]; LIN28A (BioGRID) [PMID 24778252, 33961781]; LIN28B (BioGRID) [PMID 24778252, 29845934, 33961781].
LARP7 interacts with LLPH (BioGRID) [PMID 33961781]; LRRK2 (IntAct/BioGRID) [PMID 29513927, 31046837]; LSM12 (BioGRID) [PMID 26725010]; LSM14A (BioGRID) [PMID 29845934]; LSM2 (BioGRID) [PMID 26725010, 29845934]; LSM3 (BioGRID) [PMID 26725010, 29845934]; LSM4 (BioGRID) [PMID 26725010]; LSM6 (BioGRID) [PMID 26725010]; LSM7 (BioGRID) [PMID 26725010]; LSM8 (BioGRID) [PMID 29845934]; LTV1 (BioGRID) [PMID 26725010, 29845934, 33961781]; LUC7L2 (BioGRID) [PMID 26186194]; LUC7L3 (IntAct) [PMID 18281698]; LYAR (BioGRID) [PMID 33961781]; LYN (BioGRID) [PMID 29845934]; MACROH2A2 (BioGRID) [PMID 33961781]; MAFB (BioGRID) [PMID 31822558]; MAK (BioGRID) [PMID 29845934]; MAP7 (BioGRID) [PMID 29845934]; MARCKS (BioGRID) [PMID 30942445]; MBD3 (BioGRID) [PMID 29845934]; MCCC1 (BioGRID) [PMID 26725010]; MCCC2 (BioGRID) [PMID 26725010]; MCM7 (IntAct) [PMID 23764002]; MCRIP1 (BioGRID) [PMID 26725010].
LARP7 interacts with MCTS1 (BioGRID) [PMID 29845934]; MED17 (BioGRID) [PMID 33961781]; MED4 (IntAct/BioGRID) [PMID 25281560]; MEPCE (IntAct/BioGRID) [PMID 17643375, 18281698, 18483487, 24778252, 26725010, 29845934 and 2 more]; METTL16 (BioGRID) [PMID 29845934]; MIF (BioGRID) [PMID 29845934]; MIR1-1 (BioGRID) [PMID 28431233]; MIR1-2 (BioGRID) [PMID 28431233]; MIR106A (BioGRID) [PMID 28431233]; MIR106B (BioGRID) [PMID 28431233]; MIR107 (BioGRID) [PMID 28431233]; MIR10B (BioGRID) [PMID 28431233]; MIR122 (BioGRID) [PMID 28431233]; MIR128-1 (BioGRID) [PMID 28431233]; MIR128-2 (BioGRID) [PMID 28431233]; MIR138-1 (BioGRID) [PMID 28431233]; MIR138-2 (BioGRID) [PMID 28431233]; MIR140 (BioGRID) [PMID 28431233]; MIR141 (BioGRID) [PMID 28431233]; MIR143 (BioGRID) [PMID 28431233]; MIR145 (BioGRID) [PMID 28431233]; MIR155 (BioGRID) [PMID 28431233]; MIR15A (BioGRID) [PMID 28431233]; MIR15B (BioGRID) [PMID 28431233]; MIR16-1 (BioGRID) [PMID 28431233].
LARP7 interacts with MIR16-2 (BioGRID) [PMID 28431233]; MIR17 (BioGRID) [PMID 28431233]; MIR18A (BioGRID) [PMID 28431233]; MIR18B (BioGRID) [PMID 28431233]; MIR199A1 (BioGRID) [PMID 28431233]; MIR199A2 (BioGRID) [PMID 28431233]; MIR19A (BioGRID) [PMID 28431233]; MIR19B1 (BioGRID) [PMID 28431233]; MIR19B2 (BioGRID) [PMID 28431233]; MIR200A (BioGRID) [PMID 28431233]; MIR200B (BioGRID) [PMID 28431233]; MIR200C (BioGRID) [PMID 28431233]; MIR205 (BioGRID) [PMID 28431233]; MIR206 (BioGRID) [PMID 28431233]; MIR20A (BioGRID) [PMID 28431233]; MIR20B (BioGRID) [PMID 28431233]; MIR21 (BioGRID) [PMID 28431233]; MIR214 (BioGRID) [PMID 28431233]; MIR221 (BioGRID) [PMID 28431233]; MIR222 (BioGRID) [PMID 28431233]; MIR25 (BioGRID) [PMID 28431233]; MIR29A (BioGRID) [PMID 28431233]; MIR29B1 (BioGRID) [PMID 28431233]; MIR29B2 (BioGRID) [PMID 28431233]; MIR29C (BioGRID) [PMID 28431233].
LARP7 interacts with MIR31 (BioGRID) [PMID 28431233]; MIR34A (BioGRID) [PMID 28431233]; MIR34B (BioGRID) [PMID 28431233]; MIR34C (BioGRID) [PMID 28431233]; MIR363 (BioGRID) [PMID 28431233]; MIR429 (BioGRID) [PMID 28431233]; MIR451A (BioGRID) [PMID 28431233]; MIR7-2 (BioGRID) [PMID 28431233]; MIR7-3 (BioGRID) [PMID 28431233]; MIR9-1 (BioGRID) [PMID 28431233]; MIR9-2 (BioGRID) [PMID 28431233]; MIR9-3 (BioGRID) [PMID 28431233]; MIR92A1 (BioGRID) [PMID 28431233]; MIR92A2 (BioGRID) [PMID 28431233]; MIR93 (BioGRID) [PMID 28431233]; MIR98 (BioGRID) [PMID 28431233]; MIRLET7A1 (BioGRID) [PMID 28431233]; MIRLET7A3 (BioGRID) [PMID 28431233]; MIRLET7B (BioGRID) [PMID 28431233]; MIRLET7C (BioGRID) [PMID 28431233]; MIRLET7D (BioGRID) [PMID 28431233]; MIRLET7E (BioGRID) [PMID 28431233]; MIRLET7F1 (BioGRID) [PMID 28431233]; MIRLET7F2 (BioGRID) [PMID 28431233]; MIRLET7G (BioGRID) [PMID 28431233].